GO term: sperm fibrous sheath
Species: Bos taurus
Database: Gene Ontology annotations
Description: A cytoskeletal structure surrounding the axoneme and outer dense fibers of the sperm flagellum. Consists of two longitudinal columns connected by closely arrayed semicircular ribs that assemble from distal to proximal throughout spermiogenesis. The fibrous sheath probably influences the degree of flexibility, plane of flagellar motion, and the shape of the flagellar beat.
Identifier: GO:0035686
Synonyms: flagellar fibrous sheath; flagellum fibrous sheath
Parent terms: is a cellular anatomical structure; part of sperm flagellum
Aspect: cellular component
Evidence codes: IBA biological aspect of ancestor; IEA electronic annotation; ISS sequence or structural similarity

Genes annotated directly (5):
- AKAP4 (A-kinase anchoring protein 4): is active in, IEA | located in, IEA
- AKAP3 (A-kinase anchoring protein 3): located in, IEA | is active in, ISS
- CABYR (calcium binding tyrosine phosphorylation regulated): located in, IEA
- SPA17 (sperm autoantigenic protein 17): located in, IEA
- FSCB (fibrous sheath CABYR binding protein): is active in, IBA
